Organism: Homo sapiens
Source: Orphanet rare diseases and associated genes

Associated genes (1):
- SLC19A3 (solute carrier family 19 member 3): disease-causing germline mutation(s), PMID:19387023

Disease: Thiamine-responsive encephalopathy
Thiamine-responsive encephalopathy is a Wernicke-like encephalopathy characterized by seizures responsive to high doses of thiamine.
Identifier: ORPHA:199348
Parent terms: is a Disorder of thiamine metabolism and transport; is a Neurometabolic disease; is a Monogenic disease with epilepsy
